Gene list: hematopoietic stem cell homeostasis
Species: Danio rerio
Database: FishEnrichr library Phenotype GeneRIF
Set type: genes linked to the term through PubMed papers that mention both

Genes (9):
mmp2 fam49a cyp2aa9 LOC110438496 mmp9 ndrg1b atp5if1a ak2 ptenb
